GO term: chromosomal 5-methylcytosine DNA demethylation, direct 5-methylcytosine excision pathway
Species: Arabidopsis thaliana
Database: Gene Ontology annotations
Description: An epigenetic cytosine DNA demethylation pathway that involves a DNA glycosylase that directly excises 5-methylcytosine (5-meC) to initiate its replacement with unmethylated cytosine through base excision repair. This pathway is known to occur in plants. In addition to CG sites, plants also methylate cytosines within CHH and CNG sequences.
Identifier: GO:0141169
Parent terms: is a chromosomal 5-methylcytosine DNA demethylation pathway
Aspect: biological process
Evidence codes: IBA biological aspect of ancestor

Genes annotated directly: involved in, IBA (4):
- DME (HhH-GPD base excision DNA repair family protein)
- DML1 (demeter-like 1)
- DML2 (demeter-like 2)
- DML3 (demeter-like protein 3)
